Relations of Homo sapiens CDH17 in curated interaction databases, through Pathway Commons

CDH17 interacts with CD81 (IntAct) [PMID 32900848]; NR3C1 (BioGRID) [PMID 31182584]; PCDH18 (BioGRID) [PMID 33961781]; PCDHGC3 (BioGRID) [PMID 33961781]; TMTC4 (BioGRID) [PMID 33961781]; TNFSF9 (BioGRID) [PMID 33961781]; UBQLN2 (IntAct/BioGRID) [PMID 32296183].